Organism: Saccharomyces cerevisiae S288C
Source: Saccharomyces Genome Database phenotype annotations

Genes whose perturbation gives this phenotype (2):
- RAD51 (recombinase RAD51): reduction of function, classical genetics, 360 nM UV-A (13.4J/m2) PMID:7026973
- RAD3 (TFIIH/NER complex ATP-dependent 5'-3' DNA helicase subunit RAD3): reduction of function, classical genetics, 360 nM UV-A (13.4J/m2) PMID:7026973

Phenotype: resistance to chemicals: decreased (trioxsalen)
Parent terms: is a resistance to chemicals: decreased
